GTF2F1
Homo sapiens, miEAA, TransmiR Transcription factors precursor

microRNAs (74):
hsa-mir-10393, hsa-mir-10395, hsa-mir-10396a, hsa-mir-107, hsa-mir-12136, hsa-mir-1244-1, hsa-mir-1248, hsa-mir-1287, hsa-mir-1288, hsa-mir-1289-1, hsa-mir-1304, hsa-mir-181a-2, hsa-mir-181b-2, hsa-mir-191, hsa-mir-21, hsa-mir-2116, hsa-mir-302a, hsa-mir-302b, hsa-mir-302c, hsa-mir-302d, hsa-mir-3064, hsa-mir-3115, hsa-mir-3121, hsa-mir-3143, hsa-mir-3157,
hsa-mir-3160-1, hsa-mir-3188, hsa-mir-3189, hsa-mir-3193, hsa-mir-3198-2, hsa-mir-320a, hsa-mir-3648-2, hsa-mir-3651, hsa-mir-367, hsa-mir-3912, hsa-mir-425, hsa-mir-4256, hsa-mir-4296, hsa-mir-4458, hsa-mir-4479, hsa-mir-4485, hsa-mir-4523, hsa-mir-4657, hsa-mir-4666a, hsa-mir-4716, hsa-mir-4727, hsa-mir-4755, hsa-mir-5009, hsa-mir-5047, hsa-mir-5087,
hsa-mir-5094, hsa-mir-548s, hsa-mir-554, hsa-mir-601, hsa-mir-6077, hsa-mir-612, hsa-mir-614, hsa-mir-616, hsa-mir-632, hsa-mir-636, hsa-mir-6514, hsa-mir-663a, hsa-mir-6747, hsa-mir-6755, hsa-mir-6766, hsa-mir-6802, hsa-mir-6803, hsa-mir-6804, hsa-mir-6805, hsa-mir-6878, hsa-mir-7111, hsa-mir-7150, hsa-mir-7705, hsa-mir-9898
